# resistance to chemicals: decreased (lysophosphatidylcholine O-16:0/0:0)

Organism: Saccharomyces cerevisiae S288C
Source: Saccharomyces Genome Database phenotype annotations

Genes whose perturbation gives this phenotype (5):
- CSF1 (Csf1p): null, classical genetics PMID:21347278
- CTK1 (cyclin-dependent serine/threonine protein kinase CTK1): null, classical genetics PMID:21347278
- AGP2 (Agp2p): null, classical genetics PMID:21347278
- NUP84 (Nup84p): null, classical genetics PMID:21347278
- TAF14 (TATA-binding protein-associated factor TAF14): null, classical genetics PMID:21347278

Parent terms: is a resistance to chemicals: decreased
